Organism: Homo sapiens
Source: ChEA3 tissue library, prostate
Content: genes co-expressed with the factor in samples of this tissue

Co-expressed genes (300):
ATP2A3, ALOX5, AVIL, TAMALIN, SPIB, LZTS1, CORO7, TTYH1, IGHV5-78, BMX, RGS13, IRAG2, CNPY1, TRPM5, DPYSL3, GUCA1A, ALKAL1, GNAT3, RGS21, GNG13, ALPK3, DPYSL5, CORO2B, DRD5, CHAT,
DRD5P2, MATK, KCNJ4, POU2AF2, DRD5P1, TUBB2B, PIK3R5, PLCB2, POU2F3, NKAIN1P1, PRSS29P, HTR3E, LIN28B, HMX3, HEPACAM2, CH17-13I23.2, HLA-DPB2, SH2D6, CNR1, MYBPC2, CBFA2T3, OLIG1, CPB1, GRIK2, TUBA1A,
RP11-118B18.3, PSD2, HMX2, OGDHL, AVPR2, BNIP5, KCNB2, HCK, TLX3, ARHGAP4, RP5-1187M17.10, PDE2A, NOXO1, CNTN6, HOXC5, DAZ2, SCN3A, RP11-330H6.5, GFI1B, APOBEC1, GAS7, UBE2QL1, MIR9-1HG, KCNH3, LRRC56,
SALL2, ZFHX2, DCLK2, KCNH2, ANO2, OLIG2, CRB3P1, MCF2L, CEACAM19, ABCB9, USP41P, TSPOAP1, NCF4, OPCML, SLC18A3, DGKI, RBFOX1, HCN4, DMRTB1, IL17RB, CENPV, H6PD, RCOR2, DIP2C, SYNE3,
FAT3, ISM2, GAB2, SRCIN1, MFNG, RP11-529A4.12, SLIT1, CCL25, RP11-546B8.6, CBFA2T2, ME3, DNAI2, PLA2G6, UCP2, FADS2B, SERPINF2, PKD1P6, CRYBB1, CDH23, MGRN1, SLC25A29, TMEM198B, LMF1, PHC1, RAB11FIP3,
FBXW4, OR13A1, VANGL2, KATNIP, TSC2, HERC2, CCNP, MADD, DSCAML1, FLCN, PLA2G4A, RGL1, PLPP2, CLK3, SMTNL2, NCKAP1L, MBD6, INSM1, NEIL1, HAP1, BIK, CRY2, ACAD10, AGO1, MAN2A2,
TSPAN11, QPRT, RERE, CACNA1H, SLC35E2B, MLXIP, RP11-1212A22.1, H1-9P, EVL, LRP1, TMPRSS6, TMEM108, IFT140, NPIPA1, NUMA1, DIRAS2, REC8, SOX13, TRIM66, EPHA7, SDC3, PKD1, TMEM63A, MAP1A, UBR4,
ARHGAP20, DRC3, TSPAN32, TSPAN12, KMT2D, KDM5D, ABCD4, ANKS3, WWP2, SPOCK2, RASSF2, PPP1R13B, MLLT6, HERC2P2, RBM38, NCKAP5L, SRCAP, SEMA4D, MARF1, FHIP1B, VASH1, MAN2C1, USH1C, IGSF9B, PHF12,
HECTD4, MSI2, DTX1, SRRM2, SEC31B, PTPRS, COL9A3, GRAMD1A, SZT2, ZNF606, WDR73, CRTC3, CLCN6, HSPG2, LZTS2, PALD1, HOXC4, VAV1, CGNL1, TNRC6C, EZH1, CARMIL3, CBLN1, FAM171A1, CSAD,
MAPK8IP3, NEUROG1, NEO1, MAN1C1, PPM1H, MAP3K12, FES, APBA1, CREBBP, PHF21A, POGZ, KIAA0319L, ARHGEF17, BSDC1, SLC25A45, SCAMP5, ZNF592, CRAMP1, SLC27A1, CACNA1C, ABAT, LUC7L, ARHGAP17, BCL9, CTIF,
GTF3C1, RALGPS1, PLEKHH1, CACNA2D2, KIAA1217, LRRC74A, KCTD13, KSR2, RABEP2, HDAC6, NATD1, GTPBP1, KCNJ11, TACC2, SELENON, CLMN, PKD1P1, CUX2, GOLGA7B, ACCS, ZMIZ1, RASEF, AMBRA1, FXYD6, RSPO4,
MEF2D, DGLUCY, ARID1A, RNASE10, NLRC3, SGSM2, PRDM11, CASZ1, EP400, PACS2, KCNIP4, ZNF500, TSPAN14, LTBP3, LINGO1, KIF1A, SSBP2, TEP1, GNPTG, FURIN, CLEC16A, CHFR, AKAP13, PDZRN3, DAZ1

Transcription factor: ARNT2 (aryl hydrocarbon receptor nuclear translocator 2)
